eukaryotic translation initiation factor 2B complex
Mus musculus, Gene Ontology annotations

A multisubunit guanine nucleotide exchange factor which catalyzes the exchange of GDP bound to initiation factor eIF2 for GTP, generating active eIF2-GTP. In humans, it is composed of five subunits, alpha, beta, delta, gamma and epsilon.

Identifier: GO:0005851
Synonyms: eIF-2B; eif2B
Parent terms: is a guanyl-nucleotide exchange factor complex; part of cytoplasm
Aspect: cellular component
Evidence codes: IBA biological aspect of ancestor; IEA electronic annotation; ISO sequence orthology; ISS sequence or structural similarity

Genes annotated directly (1):
- Eif2b3 (eukaryotic translation initiation factor 2B, subunit 3): part of, ISO; IBA; IEA

Genes annotated directly: part of, ISO; ISS; IBA; IEA; 1 more (4):
Eif2b1 Eif2b2 Eif2b4 Eif2b5
